# Retrosplenial area

Organism: Mus musculus (genes given as human orthologs)
Source: Harmonizome dataset Allen Brain Atlas Adult Mouse Brain Tissue Gene Expression Profiles
Set type: tissue
Association: gene-tissue associations by differential expression of gene across tissues
Measurement: gene expression by in situ hybridization

High expression (355):
DDIAS, COX18, NAF1, NUDT17, ZNF175, LOC100129924, PLEKHH2, NAT8, OTC, RAB6B, SLC41A2, PYGM, NPNT, WDR62, GPAT3, GZMH, TINAG, OR4N5, PJVK, FANCC, ZYG11A, KBTBD4, LAMC2, TRIM32, TEX30,
CLEC5A, ABCB4, PIGC, DHX16, SLC66A1, C11orf68, BET1L, OPLAH, EPG5, ZNF365, FERMT2, C17orf75, DAB2, RAB33A, SPATA31F1, CARS1, CSRNP3, NCEH1, STRN4, SEPTIN1, LOC101928761, ALOX12B, LSR, FANCI, PI4KA,
SCGB1A1, SHISA5, FBXW7, TMEM44, CAPN13, CYP2C8, CD36, SATB1, SLC61A1, C11orf65, TKTL2, ANGPT4, CASQ1, RFX2, DKKL1, OPN1LW, LACTB2, LIMS2, MAF1, ABCD2, LOC102723903, TM9SF1, MAN2A1, CD3G, KLHDC3,
TNFRSF11A, SUN1, HSPBP1, STRBP, CDH1, TBC1D30, OR1D2, SMARCA4, CHN1, NFIX, TP53I13, NAT2, CCDC18, PIM3, RNF144A, CCDC71L, WDR25, H2BW2, BCL11A, KCNN4, EPOR, SLC28A1, ARNT, LDB2, YBX3,
REC114, MEI4, INTS12, POLD4, FYB2, CYB5R4, WIPF2, FHIP1B, ANKRD29, DLGAP1, ZBTB42, ALAS2, PPIL1, RGS13, CREBBP, ADGB, PTPN14, POFUT4, DKK3, PSMC3IP, ZNF260, KCNQ5, RAB11FIP4, TIMM13, SMYD5,
RANBP9, VPS13A, SULF2, VTI1A, HS6ST3, ADRA1D, GNL3, SHBG, ROS1, CACNB4, RBPMS, SEC14L3, CORT, IKZF2, LYRM1, SIM1, PKNOX2, CDS1, ZNF593, KREMEN2, ADNP2, NDST3, AMBN, KLRG1, MAPK10,
OSBPL1A, DUSP3, LRP1, ST3GAL5, MST1R, TMEM200A, PPWD1, NEUROG1, RHOC, WNT10A, BHLHE40, FGF6, MINPP1, TRIAP1, CLCN2, DCSTAMP, SPATA2, ING2, IFRD1, NUDT16L1, PGM2L1, DSCC1, FAM227B, GAB2, JCAD,
FXYD7, KLHL27, CXorf65, HSPH1, EMC2, NLGN1, LRRK1, AGRP, RALGPS1, POLI, CYFIP2, EGR1, ROCK2, PI15, HEMK1, HNF1A, KRTAP15-1, KLHL31, IRGC, CIB3, MAPK8IP3, SNAI3, DUSP7, AQP2, GNL2,
FAM3B, CDC25B, HSD11B1, SCNN1A, TIMMDC1, ADAP1, DDIT3, DNM2, PSD3, SERPINI1, SPRED3, SS18L2, ATOH8, FXN, TES, ANPEP, GIPC2, EIF4E, PDZRN3, NSL1, BTBD8, C14orf93, RCN3, MYO1E, C5orf63,
CACNA1S, ABCB6, TNKS2, ABHD17A, SCAI, EPOP, UBE2D1, PPP1R27, NHERF4, PM20D2, POLR2H, ELP1, DMRTB1, CELA2A, ZNF250, SYNGR1, IGSF9B, SEC11A, NLRP3, ZNF91, BTN2A2, ODAM, ATAD2, EIF2S2, TRPM6,
ADAM2, GPR33, CREG2, PCDHGA6, IER5L, H2AC15, SLC34A2, RDM1, IL20RA, TCEANC, KBTBD12, OR2AG1, FSHR, CTLA4, PLPP7, ACOT9, MAGI2, ARC, SUSD4, SPECC1L, TSPAN7, ZBTB7A, SERPINF2, PKN1, YEATS4,
SLITRK1, RS1, PACSIN3, ZBTB16, ENTREP2, CCDC158, TOX, MLLT3, SYT1, SLC39A4, CRBN, NYAP2, FAM167B, OTOP1, MCAT, SULT6B1, ACYP1, CENPK, SEPTIN9, ZDHHC23, R3HDM2, TRIM31, INO80D, FANCB, MXD1,
PRND, DSG3, FARP1, OBP2B, PPIG, ARFGAP2, RAB39B, CCDC28A, TRIM10, PPY, DDX56, BSDC1, SNX25, FMN1, TFAM, DENND5B, NCKAP1, OSBPL2, VAMP5, C20orf173, DNAAF3, ZFPM2, CYB5D1, NACC1, ABO,
TMEM151A, RCOR2, HOATZ, APBA3, CPOX, TMEM132D, MALL, BMERB1, POP1, PPID, NCF4, ZMIZ2, ANTXR1, IGFBP4, SERINC1, AKR1C4, MANEA, ATP9B, HNRNPU, GML, DNAH10, LGALSL, PRAP1, MRPS17, FBXL8,
FRY, LDB1, HAUS7, UQCRQ, MTERF2

Low expression (516):
HCRTR2, SLC13A1, ASB2, TMEM101, TSPEAR, IRF6, ISLR2, CPA6, CCDC146, CEP68, SLC2A9, ZNF384, NUP37, IL1A, ZFAND5, PAOX, NBR1, RORC, DUT, TRIM42, ATM, UFL1, PDSS2, TMC1, SERPINB13,
TFF3, CYP7A1, AGPAT3, LOC730159, WFDC2, FOXD3, TMPRSS15, WDSUB1, ERICH6, ZNF202, ACSM5, SHROOM1, TTC29, LRCH1, CRISP2, ASCC3, SCGB3A2, ODAPH, TEKT3, LAPTM5, DENND10, BST1, ARHGAP22, TMC6, EPS15L1,
MAP2K3, PEX7, C2orf68, FOXI1, WNT4, ARHGAP24, LSM12, PHOSPHO2, WIF1, CARD11, INO80C, SNX22, LGALS8, FAAP100, CHAD, YDJC, DSC2, TPGS2, DYTN, ARMH3, AQP9, FIMP1, ADAMTS5, LDHD, AKAP8,
IRGM, ARID1A, MAGEL2, ZNF595, ABRACL, MARVELD2, WTIP, ZBTB39, LIG1, GLYAT, CCRL2, EGFL6, IL33R, RAG1, RPS13, CMTM7, SLC22A14, RNF138, TSPAN4, TSSK2, YBEY, TM7SF2, ANXA9, TEKT1, METAP1D,
LRP5, NCAPG2, ZBBX, ACOXL, STEAP4, MCOLN3, GPR45, LAT, MUC13, PAX8, DBH, CHIC2, MTAP, PLCH1, UGT1A3, TUBGCP4, MAGEE2, FBXL4, OSGIN1, TACR2, ZNF394, SLC45A3, TP53INP1, ABCA9, ABHD5,
GNPNAT1, SLC2A10, C21orf91, SH3TC2, DMBX1, FLT3LG, AVP, SEPTIN14, CDH16, BARD1, EGF, MYH7, PCTP, CD22, ERCC8, LRRN4CL, F2RL2, VIPR2, TTC12, GPR65, LCP1, FXYD3, NAA16, SLC30A7, NRL,
PBX3, HECA, DIS3L, MYO1G, MATN1, GOLGA4, CCDC157, VAC14, ATP1B4, CCNA2, MUC20, CIDEB, HMMR, CYTIP, NMUR1, SCARA5, MEFV, NR2F2, CCDC181, RNASE4, C3orf38, GPR82, CFL2, CXCR5, PTGR2,
FGL2, ZNF654, CREM, AKTIP, AGBL3, BAMBI, TMEM120B, ARHGAP28, A1CF, MGAM, SPMIP9, HORMAD1, COL4A2, KDELR2, BMP2, KISS1R, NXPE2, TMEM9, DQX1, GALR2, UPP2, SLC31A1, DLL1, KCNRG, FETUB,
AQP7, C1QTNF6, MMS22L, CNN1, CD300LF, GPRC5A, ADRA2B, SLC11A2, AHRR, P4HA2, RCBTB2, GABRQ, SLC12A1, DHRS7, CARD9, TRIM6, SOX11, ARSI, DPP4, ABCG2, GLB1L2, PCDH17, APOC2, POLR3E, NELFE,
FKBP14, TFAP2E, KIFC1, ACE2, SHC4, OR10A2, POU2AF2, RANBP10, POC5, VAT1, TNFAIP8, ENTPD8, CDCA7, SDR9C7, ASB4, PDS5B, RADIL, ID4, LSS, MKRN1, VN1R4, PELI3, MCTP1, PTPRM, EIF2AK4,
GPX6, PTDSS2, SF3A1, NSUN5, CD79B, DNAJC16, VCP, OR2T6, PAX7, IL17RB, ODAD2, CFAP126, TPO, SYT6, SLC6A4, ZNF786, KLHL5, CISD3, AGA, SYT4, ADGRG2, TMEM107, HTR1B, USP48, RAD9B,
ALDOB, GDAP2, TAS2R4, LHX1, PDIA2, IL21, KARS1, ORMDL1, RFTN1, ARMH4, CPSF4L, RPP40, CDRT4, TNNT2, OR51F2, UTP6, NCK1, SLC37A1, UPK1B, MGARP, WNT3, POPDC3, TMA16, RAPSN, COPB2,
MSTO1, LHFPL1, QTRT1, NGFR, SPINK5, SEMA5B, HSD3B1, CLDN14, MRGPRD, CDC34, PCF11, HPCAL1, AIF1L, LGALS9B, ZNF423, GTF2H2, CA9, H2BC10, ESR1, ZNF267, BAHCC1, THOC3, CPB1, LDLRAP1, HHATL,
BUB1B, ZFAND2B, RBM19, KRT18, MEPE, AIF1, LHX4, TCF21, MAGEB5, TFEC, PHOX2B, FGF7, SYNDIG1L, PEAR1, C19orf47, GPHN, TRIP13, GBP3, NHLH1, DYRK1A, GPR101, E4F1, TSPO, RAB7A, TAAR5,
JKAMP, CAMSAP1, TMEM219, ADAMTS1, TATDN3, SOS2, PGLYRP2, B3GNT8, FAM149B1, APOE, PLCD4, RNPC3, ALK, PRR15L, TRAPPC2L, N4BP2, SLC10A2, GEN1, CD4, TH, PDCL, BACE2, EHD4, HARS1, CCS,
XPA, FGFRL1, PRKCSH, TBC1D4, IFT52, SYTL3, SARNP, MRPS5, FAM90A1, NOD2, UNC45B, PROX2, OS9, TAF6L, ZNF502, ZBED5, MIS18BP1, BCL2L12, SNX20, GBX2, TMEM87A, ERCC4, GMPS, CD8B, HAUS8,
HTR7, MSL1, PXK, PDE6D, PIBF1, BNC1, PAFAH2, TAP1, NEK4, ZDHHC12, CATSPER3, JAML, CRB1, GPR151, NTF3, IRF1, PAN2, ALOX15, ABCA13, PCOLCE2, NUP133, CHST9, CDC14B, SCPEP1, CLCN5,
GLUD1, GPR68, SLC44A2, SLC60A2, PCNA, ZNF773, LGALS4, EFHD1, PAK2, SPRY1, MDH1B, LRRC18, HHAT, PGM1, ZCRB1, TRIM24, BTLA, ENO4, LY86, CTNNBIP1, ZDHHC20, GLS, OR4C45, CEP170, SLC12A7,
BCL7C, SLC22A12, EN2, SEMA4A, ALDH16A1, FRZB, SPAG1, STK17B, PRKCZ, EPS8L3, TRPC7, SPIDR, CDX2, OR8H1, UGT2B17, TEX35, SVOPL, SPMIP10, TFB1M, P2RX7, KNG1, APOM, AANAT, NAALAD2, TLR2,
PMCH, PDGFRL, KMT2B, NRF1, PRC1, CAPZA3, SRBD1, APOA4, TEAD2, DGKA, VPS72, C1orf162, TRAPPC3L, WNT11, BBS10, WRN, CCDC85A, ZNF598, DNAI7, CPSF3, AP1M1, FAM178B, WNT7B, SH3BP5L, TRIB3,
CLPTM1, ACADS, CDC42EP5, RPL7L1, AKR1B10, CORO1C, OR4K1, TACR1, CDO1, WDR18, EHF, FFAR2, FRMD4A, CALCRL, GSTK1, ARG1
